ADAM22 (Homo sapiens): relations recorded in curated interaction databases

ADAM22 interacts with APP (BioGRID) [PMID 21244100]; CANX (BioGRID) [PMID 35271311]; CSNK1E (IntAct/BioGRID) [PMID 23455922]; DLG1 (IntAct) [PMID 29144123, 30126976]; DLG4 (BioGRID/HPRD) [PMID 16990550]; DYRK1A (IntAct) [PMID 35914814]; E2F1 (BIND) [PMID 12808131]; EPS8 (BioGRID) [PMID 21988832]; GPIHBP1 (BioGRID) [PMID 33961781]; HCK (IntAct) [PMID 17141806]; HFE (BioGRID) [PMID 33961781]; KCNJ2 (IntAct) [PMID 32541000]; KRAS (BioGRID) [PMID 34079125]; LCOR (IntAct) [PMID 35914814]; LGI1 (BioGRID/HPRD) [PMID 16990550, 33961781]; LSMEM2 (BioGRID) [PMID 33961781]; LYN (BioGRID) [PMID 23503679]; MAX (BIND) [PMID 12808131]; MYB (IntAct) [PMID 20195357]; MYC (BIND) [PMID 12808131]; NXF1 (BioGRID) [PMID 22658674]; PCDHA11 (BioGRID) [PMID 33961781]; RAB2A (BioGRID) [PMID 34079125]; RAB7A (BioGRID) [PMID 34432599]; RAC2 (IntAct/BioGRID) [PMID 21988832].
ADAM22 interacts with SCRIB (IntAct) [PMID 24550280, 29144123, 30126976]; TAF1 (BIND) [PMID 12808131]; TGOLN2 (BioGRID) [PMID 35696571]; TMEM74 (BioGRID) [PMID 33961781]; TUBB4B (BioGRID) [PMID 35271311]; VIRMA (BioGRID) [PMID 29507755]; YWHAB (IntAct/HPRD) [PMID 16868027, 18762889]; YWHAE (IntAct) [PMID 16868027]; YWHAG (IntAct) [PMID 16868027]; YWHAH (IntAct) [PMID 16868027]; YWHAQ (IntAct) [PMID 16868027]; YWHAZ (IntAct/HPRD) [PMID 12589811, 16868027].
ADAM22 is in a complex with LGI1 (CORUM) [PMID 29670100].